FANCA (Homo sapiens): relations recorded in curated interaction databases

FANCA interacts with AKT1 (BioGRID/HPRD) [PMID 11855836, 14499622]; ALDOA (BioGRID) [PMID 14499622]; AMZ1 (BioGRID) [PMID 33961781]; APLNR (IntAct/BioGRID) [PMID 28514442, 33961781]; ATP5F1B (BioGRID) [PMID 14499622]; ATR (BioGRID) [PMID 19109555]; AURKA (BioGRID) [PMID 27398318]; AVPR2 (BioGRID) [PMID 33961781]; AZIN1 (BioGRID) [PMID 14499622]; BLM (IntAct/BioGRID) [PMID 12724401, 12973351, 22343915, 22705371, 23509288]; BRAT1 (BioGRID) [PMID 28215707]; BRCA1 (BIND/IntAct/BioGRID/HPRD) [PMID 12354784, 21240188, 29656893]; BRCC3 (BioGRID) [PMID 28215707]; BSG (BioGRID) [PMID 26186194]; C6orf118 (IntAct/BioGRID) [PMID 28514442, 33961781]; CAPN1 (BioGRID) [PMID 20518497]; CCT3 (BioGRID) [PMID 14499622]; CCT8L2 (BioGRID) [PMID 33961781]; CD79A (BioGRID) [PMID 14499622]; CDK1 (BioGRID/HPRD) [PMID 15082718, 15367677]; CENPE (BioGRID) [PMID 19779646]; CENPS (BioGRID) [PMID 20347428, 20347429, 22343915]; CENPX (BioGRID) [PMID 20347428, 20347429, 22705371]; CHRM4 (IntAct/BioGRID) [PMID 28514442, 33961781]; CHTF18 (BioGRID) [PMID 28215707].
FANCA interacts with CHUK (BioGRID) [PMID 12210728, 14499622]; COMMD5 (BioGRID) [PMID 33961781]; CRK (IntAct) [PMID 17474147]; CTBP1 (BioGRID) [PMID 23303816, 24469828]; CTDP1 (IntAct/BioGRID) [PMID 31240132]; CTNNB1 (BioGRID) [PMID 22653977, 24469828]; CXCR4 (BioGRID) [PMID 33961781]; DAXX (BioGRID) [PMID 14499622]; DDIT3 (BioGRID) [PMID 28215707]; DDX11 (BioGRID) [PMID 28215707]; DDX39B (BioGRID) [PMID 14499622]; DHFR (BioGRID) [PMID 33961781]; DNAI2 (BioGRID) [PMID 33961781]; DNAJB1 (BioGRID) [PMID 14499622]; DUS4L (BioGRID) [PMID 14499622]; EEF1AKMT3 (BioGRID) [PMID 33961781]; ENO1 (BioGRID) [PMID 14499622]; ERCC4 (BioGRID/HPRD) [PMID 12571280]; FAAP100 (IntAct/BioGRID/HPRD) [PMID 17396147, 20347428, 22343915, 22705371, 35271311]; FAAP20 (IntAct/DIP/BioGRID) [PMID 22266823, 22343915, 22396592, 22705371, 24910428, 25751062 and 5 more]; FAAP24 (IntAct/BioGRID) [PMID 17289582, 20347428, 22343915]; FAM167A (BioGRID) [PMID 33961781]; FANCB (IntAct/BioGRID/HPRD) [PMID 17289582, 17396147, 20347428, 22343915, 22705371, 27986371 and 1 more]; FANCC (IntAct/DIP/BioGRID/HPRD) [PMID 9398857, 9742112, 9789045, 10210316, 10373536, 10551855 and 28 more]; FANCD2 (DIP/BioGRID) [PMID 22266823, 23303816, 31180492, 31980815].
FANCA interacts with FANCE (BIND/IntAct/DIP/BioGRID/HPRD) [PMID 11157805, 12093742, 12239156, 12724401, 12973351, 15082718 and 10 more]; FANCF (IntAct/BioGRID/HPRD) [PMID 11063725, 11750104, 12093742, 12239156, 12444097, 12649160 and 19 more]; FANCG (BIND/IntAct/BioGRID/HPRD) [PMID 10373536, 10468606, 10567393, 10627486, 10652215, 10961856 and 49 more]; FANCL (IntAct/BioGRID/HPRD) [PMID 12973351, 16116422, 16474167, 16720839, 17289582, 17396147 and 9 more]; FANCM (IntAct/BioGRID/HPRD) [PMID 16116422, 16720839, 17289582, 17396147, 18285517, 20064461 and 6 more]; FPR1 (BioGRID) [PMID 33961781]; FYN (IntAct) [PMID 17474147]; GNB2 (BioGRID) [PMID 14499622]; GPR17 (BioGRID) [PMID 33961781]; GPR182 (BioGRID) [PMID 33961781]; GPR45 (BioGRID) [PMID 33961781]; GPR55 (BioGRID) [PMID 33961781]; GRB2 (IntAct) [PMID 17474147]; H4C1 (BioGRID) [PMID 30804502]; H4C11 (BioGRID) [PMID 30804502]; H4C12 (BioGRID) [PMID 30804502]; H4C13 (BioGRID) [PMID 30804502]; H4C14 (BioGRID) [PMID 30804502]; H4C15 (BioGRID) [PMID 30804502]; H4C16 (BioGRID) [PMID 30804502]; H4C2 (BioGRID) [PMID 30804502]; H4C3 (BioGRID) [PMID 30804502]; H4C4 (BioGRID) [PMID 30804502]; H4C5 (BioGRID) [PMID 30804502]; H4C6 (BioGRID) [PMID 30804502].
FANCA interacts with H4C8 (BioGRID) [PMID 30804502]; H4C9 (BioGRID) [PMID 30804502]; HCST (BioGRID) [PMID 33961781]; HES1 (BioGRID/HPRD) [PMID 18550849, 19321451]; HLA-B (BioGRID) [PMID 33961781]; HPRT1 (BioGRID) [PMID 14499622]; HSP90AA1 (BioGRID) [PMID 14499622, 30844655]; HSP90AB1 (BioGRID) [PMID 28215707]; HSP90B1 (BioGRID/HPRD) [PMID 15082718]; HSPA8 (BioGRID) [PMID 28215707]; HUS1 (BioGRID) [PMID 28215707]; IARS2 (IntAct/BioGRID) [PMID 28514442]; IFIT3 (BioGRID) [PMID 14499622]; IGHM (BioGRID) [PMID 33961781]; IKBKB (BioGRID/HPRD) [PMID 12210728]; INPP5D (IntAct) [PMID 31585087]; KLK15 (BioGRID) [PMID 33961781]; KRT1 (BioGRID) [PMID 14499622]; LIMA1 (IntAct) [PMID 31585087]; LIPG (BioGRID) [PMID 14499622]; LMBR1L (BioGRID) [PMID 31073040]; MAP2K2 (BioGRID) [PMID 33961781]; MCM5 (BioGRID) [PMID 28215707]; MCM7 (BioGRID) [PMID 28215707]; MEN1 (BioGRID) [PMID 28215707].
FANCA interacts with MFSD4A (BioGRID) [PMID 33961781]; MGMT (BioGRID) [PMID 28215707]; MKNK1 (BioGRID) [PMID 14499622]; MMS19 (BioGRID) [PMID 28215707]; MSH2 (BioGRID) [PMID 21975120]; MSH5 (BioGRID) [PMID 28215707]; MX1 (BioGRID) [PMID 14499622]; NAMPT (BioGRID) [PMID 14499622]; NCAPH2 (BioGRID) [PMID 33961781]; NCK1 (IntAct) [PMID 17474147]; NEK2 (BioGRID) [PMID 23806870]; NFKBIB (BioGRID) [PMID 33961781]; NOTCH1 (BioGRID) [PMID 19321451]; NPAS1 (BioGRID) [PMID 33961781]; NPM1 (BioGRID) [PMID 20864535]; NPTN (BioGRID) [PMID 33961781]; NPY2R (IntAct/BioGRID) [PMID 28514442, 33961781]; NUB1 (BioGRID) [PMID 14499622]; OBSL1 (BioGRID) [PMID 31343991]; OLFM1 (HPRD) [PMID 10600472]; OPRM1 (IntAct/BioGRID) [PMID 28514442, 33961781]; P2RY10 (BioGRID) [PMID 33961781]; P2RY8 (BioGRID) [PMID 26186194, 33961781]; PAG1 (IntAct) [PMID 31585087]; PCNA (BioGRID) [PMID 20937699].
FANCA interacts with PER3 (BioGRID) [PMID 28215707]; PIAS4 (BioGRID) [PMID 28215707]; PIK3R1 (IntAct) [PMID 17474147]; PLA2G4A (IntAct) [PMID 31585087]; PLBD1 (BioGRID) [PMID 33961781]; PLCG1 (IntAct) [PMID 17474147]; POLN (BioGRID) [PMID 19995904]; PPARD (BioGRID) [PMID 33961781]; PPP4R1L (BioGRID) [PMID 33961781]; PRKAA1 (BioGRID) [PMID 27449087]; PRKN (BioGRID) [PMID 27133164]; PRPF31 (BioGRID) [PMID 14499622]; PSMA5 (BioGRID) [PMID 14499622]; QKI (BioGRID) [PMID 33961781]; RAD51 (BioGRID) [PMID 28215707]; RAD51D (BioGRID) [PMID 28215707]; RARA (BioGRID) [PMID 20864535]; RBPJ (BioGRID) [PMID 19321451]; REC8 (BioGRID) [PMID 28215707]; RFXANK (BioGRID) [PMID 33961781]; RMI1 (BioGRID) [PMID 12973351, 22343915]; RMI2 (BioGRID) [PMID 22343915]; RNF123 (BioGRID) [PMID 29676528]; RNF4 (BioGRID) [PMID 25751062]; RPA1 (BioGRID) [PMID 12724401, 12973351, 22705371].
FANCA interacts with RPL18 (BioGRID) [PMID 14499622]; SGK1 (BioGRID) [PMID 14499622]; SH2B3 (IntAct) [PMID 31585087]; SHF (IntAct) [PMID 31585087]; SIK2 (BioGRID) [PMID 34058059]; SIRT4 (BioGRID) [PMID 28215707]; SIRT6 (BioGRID) [PMID 28215707]; SMARCA4 (IntAct/BioGRID/HPRD) [PMID 11726552, 14499622]; SMARCC1 (HPRD) [PMID 11726552]; SMARCD2 (BioGRID) [PMID 28215707]; SMARCD3 (HPRD) [PMID 11726552]; SMCR8 (BioGRID) [PMID 28215707]; SNX5 (BioGRID) [PMID 10600472]; SOHLH1 (BioGRID) [PMID 33961781]; SPIDR (IntAct) [PMID 23509288]; SPTA1 (BioGRID) [PMID 12571280, 16889989]; SPTAN1 (IntAct/BioGRID/HPRD) [PMID 10551855, 11401546, 12571280]; SRC (IntAct) [PMID 17474147]; STAM2 (IntAct) [PMID 31585087]; STAP1 (IntAct) [PMID 31585087]; STAP2 (IntAct) [PMID 31585087]; STAT1 (IntAct) [PMID 31585087]; TAF10 (BioGRID) [PMID 14499622]; TCERG1 (BioGRID) [PMID 14499622]; TCP1 (BioGRID) [PMID 14499622].
FANCA interacts with TDG (BioGRID) [PMID 28215707]; TGOLN2 (BioGRID) [PMID 35696571]; TNS2 (IntAct) [PMID 31585087]; TNS3 (IntAct) [PMID 31585087]; TOP3A (IntAct/BioGRID) [PMID 12724401, 12973351, 21240188, 22343915, 22705371]; TOP3B (BioGRID) [PMID 35748872]; TPT1 (BioGRID) [PMID 14499622]; TRAF6 (BioGRID) [PMID 28215707]; TUBG1 (BioGRID) [PMID 23806870]; TXK (IntAct) [PMID 31585087]; TYK2 (IntAct) [PMID 31585087]; UBE2T (BioGRID) [PMID 33542213]; UBQLN2 (BioGRID) [PMID 33277362]; UBXN6 (BioGRID) [PMID 33961781]; VAV1 (IntAct) [PMID 31585087]; VCPIP1 (BioGRID) [PMID 33961781]; VSIG4 (BioGRID) [PMID 33961781]; XRCC3 (BioGRID) [PMID 28215707]; ZAP70 (IntAct) [PMID 31585087]; ZNF24 (BioGRID) [PMID 14499622]; ZNF252P-AS1 (BioGRID) [PMID 33961781].
FANCA is in a complex with BLM (CORUM) [PMID 12724401, 12973351]; FAAP100 (IntAct/CORUM) [PMID 12724401, 14681455, 15502827, 17396147, 19965384, 22343915 and 3 more]; FAAP20 (IntAct) [PMID 14681455, 19965384, 22343915, 24773018, 24910428, 31666700]; FAAP24 (CORUM) [PMID 17396147]; FANCB (IntAct/CORUM) [PMID 12724401, 14681455, 15502827, 16116422, 16116434, 17396147 and 5 more]; FANCC (IntAct/CORUM) [PMID 12093742, 12724401, 12973351, 14681455, 15082718, 15502827 and 8 more]; FANCE (IntAct/CORUM) [PMID 12093742, 12724401, 12973351, 14681455, 15082718, 15502827 and 8 more]; FANCF (IntAct/CORUM) [PMID 12093742, 12724401, 12973351, 14681455, 15082718, 15502827 and 8 more]; FANCG (IntAct/CORUM) [PMID 12093742, 12724401, 12973351, 14681455, 15082718, 15502827 and 8 more]; FANCL (IntAct/CORUM) [PMID 12724401, 12973351, 14681455, 15502827, 16116422, 17396147 and 5 more]; FANCM (CORUM) [PMID 15502827, 16116422, 16116434, 17396147]; MLH1 (CORUM) [PMID 12724401]; RMI1 (CORUM) [PMID 12724401]; RPA1 (CORUM) [PMID 12724401, 12973351]; RPA2 (CORUM) [PMID 12724401, 12973351]; RPA3 (CORUM) [PMID 12724401, 12973351]; TOP3A (CORUM) [PMID 12724401, 12973351].